protein O-acetylglucosaminyltransferase activity (GO:0097363)
Homo sapiens, miEAA, GO Annotations indirect mature

microRNAs (124):
- hsa-miR-15b-5p
- hsa-miR-5093
- hsa-miR-5584-5p
- hsa-miR-3908
- hsa-miR-526b-5p
- hsa-miR-107
- hsa-miR-432-5p
- hsa-miR-211-3p
- hsa-miR-512-5p
- hsa-miR-627-5p
- hsa-miR-548g-5p
- hsa-miR-34c-3p
- hsa-miR-4287
- hsa-miR-5007-3p
- hsa-miR-5702
- hsa-miR-574-5p
- hsa-miR-15a-5p
- hsa-miR-148a-3p
- hsa-miR-6079
- hsa-miR-642a-3p
- hsa-miR-4703-5p
- hsa-miR-205-3p
- hsa-miR-671-5p
- hsa-miR-450b-5p
- hsa-miR-7850-5p
- hsa-miR-122-5p
- hsa-miR-2052
- hsa-miR-223-5p
- hsa-miR-137-3p
- hsa-miR-3154
- hsa-miR-6834-5p
- hsa-miR-3121-3p
- hsa-miR-937-5p
- hsa-miR-130b-3p
- hsa-miR-8081
- hsa-miR-132-3p
- hsa-miR-3153
- hsa-miR-3942-5p
- hsa-miR-557
- hsa-miR-92a-3p
- hsa-miR-3616-3p
- hsa-miR-425-5p
- hsa-miR-4761-3p
- hsa-miR-4721
- hsa-miR-16-5p
- hsa-miR-141-3p
- hsa-miR-548aj-5p
- hsa-miR-192-5p
- hsa-miR-155-5p
- hsa-miR-301b-3p
- hsa-miR-944
- hsa-miR-124-3p
- hsa-miR-26a-5p
- hsa-miR-4694-3p
- hsa-miR-548x-5p
- hsa-miR-4668-5p
- hsa-miR-6838-5p
- hsa-miR-30d-3p
- hsa-miR-548c-3p
- hsa-miR-4766-3p
- hsa-miR-195-5p
- hsa-miR-200a-3p
- hsa-miR-4307
- hsa-miR-130a-3p
- hsa-miR-4520-5p
- hsa-miR-3161
- hsa-miR-4271
- hsa-miR-4261
- hsa-miR-4326
- hsa-miR-486-3p
- hsa-miR-541-5p
- hsa-miR-6867-5p
- hsa-miR-4441
- hsa-miR-454-3p
- hsa-miR-4270
- hsa-miR-599
- hsa-miR-6754-5p
- hsa-miR-6733-5p
- hsa-miR-3688-3p
- hsa-miR-3680-3p
- hsa-miR-148b-3p
- hsa-miR-6743-5p
- hsa-miR-548f-5p
- hsa-miR-497-5p
- hsa-miR-30a-3p
- hsa-miR-19b-3p
- hsa-miR-19b-1-5p
- hsa-miR-424-5p
- hsa-miR-5011-5p
- hsa-miR-103a-3p
- hsa-miR-4688
- hsa-miR-5011-3p
- hsa-miR-30e-3p
- hsa-miR-651-3p
- hsa-miR-3619-3p
- hsa-miR-9500
- hsa-miR-125a-5p
- hsa-miR-152-3p
- hsa-miR-301a-3p
- hsa-miR-19b-2-5p
- hsa-miR-4276
- hsa-miR-19a-5p
- hsa-miR-567
- hsa-miR-9-5p
- hsa-miR-1226-5p
- hsa-miR-4666b
- hsa-miR-3179
- hsa-miR-642b-3p
- hsa-miR-19a-3p
- hsa-miR-507
- hsa-miR-6828-5p
- hsa-miR-6734-5p
- hsa-miR-4295
- hsa-miR-3666
- hsa-miR-6512-5p
- hsa-miR-361-5p
- hsa-miR-1256
- hsa-miR-297
- hsa-miR-1468-3p
- hsa-miR-6739-5p
- hsa-miR-6757-3p
- hsa-miR-548aw
- hsa-miR-410-3p
- hsa-miR-4776-5p
